Gene set: regulation of neuron maturation
Species: Homo sapiens
Database: Harmonizome dataset GO Biological Process Annotations 2015
Description: Any process that modulates the frequency, rate or extent of neuron maturation, the process leading to the attainment of the full functional capacity of a neuron. This process is independent of morphogenetic change. (Gene Ontology, GO_0014041)
Link: http://amigo.geneontology.org/amigo/term/GO:0014041
Set type: biological process

Genes (7):
- BCL2 (BCL2 apoptosis regulator)
- EDNRB (endothelin receptor type B)
- GSK3B (glycogen synthase kinase 3 beta)
- LRRK2 (leucine rich repeat kinase 2)
- NGF (nerve growth factor)
- RET (ret proto-oncogene)
- TBX6 (T-box transcription factor 6)
